PRAF2 (Homo sapiens): relations recorded in curated interaction databases

PRAF2 interacts with ABHD16A (IntAct/BioGRID) [PMID 32296183]; ADGRD1 (IntAct/BioGRID) [PMID 32296183]; AGR3 (IntAct/BioGRID) [PMID 32296183]; AQP6 (IntAct/BioGRID) [PMID 32296183]; ARF6 (BioGRID) [PMID 34079125]; ARL6IP5 (IntAct/BioGRID/HPRD) [PMID 15757671, 30021884]; ATP2A1 (BioGRID) [PMID 34079125]; B3GAT1 (BioGRID) [PMID 34079125]; BCAP31 (BioGRID) [PMID 34079125]; CANX (IntAct) [PMID 15757671]; CAV1 (BioGRID) [PMID 34079125]; CCR5 (IntAct/HPRD) [PMID 15757671]; CD79A (IntAct/BioGRID) [PMID 32296183]; CFTR (IntAct) [PMID 35156780]; CIAO2A (IntAct/BioGRID) [PMID 32296183]; CKAP4 (BioGRID) [PMID 34079125]; CLEC10A (IntAct/BioGRID) [PMID 32296183]; COIL (BioGRID) [PMID 34079125]; COPB2 (BioGRID) [PMID 35271311]; CSGALNACT2 (IntAct/BioGRID) [PMID 28514442]; CYB5B (BioGRID) [PMID 33961781]; DDRGK1 (BioGRID) [PMID 32807901]; DERL1 (BioGRID) [PMID 34079125]; DLK1 (IntAct/BioGRID) [PMID 26186194, 28514442, 33961781]; DPEP1 (IntAct/BioGRID) [PMID 28514442].
PRAF2 interacts with DUSP21 (BioGRID) [PMID 27432908]; DUSP22 (BioGRID) [PMID 27432908]; DUSP9 (BioGRID) [PMID 27432908]; E2F4 (BioGRID) [PMID 35253629]; EBAG9 (IntAct/BioGRID) [PMID 32296183]; ELOVL5 (BioGRID) [PMID 34079125]; ERGIC1 (BioGRID) [PMID 34079125]; ESR2 (BioGRID) [PMID 29509190]; GJA5 (IntAct/BioGRID) [PMID 32296183]; GJA8 (IntAct/BioGRID) [PMID 32296183]; GJD3 (BioGRID) [PMID 34079125]; GPR152 (IntAct/BioGRID) [PMID 32296183]; HIBADH (IntAct/BioGRID) [PMID 32296183]; HMOX2 (IntAct/BioGRID) [PMID 26186194, 28514442, 33961781]; HNF4A (BIND) [PMID 14988562]; HSCB (IntAct/BioGRID) [PMID 28380382]; HSD17B11 (IntAct/BioGRID) [PMID 32296183]; HSD3B7 (BioGRID) [PMID 34079125]; HSPA8 (BioGRID) [PMID 32687490]; IFITM3 (BioGRID) [PMID 33961781, 34709727]; LAMP2 (BioGRID) [PMID 34079125]; LAMP3 (BioGRID) [PMID 34079125]; LAMTOR1 (BioGRID) [PMID 33961781]; LMAN1 (BioGRID) [PMID 34079125]; LMBR1L (BioGRID) [PMID 31073040].
PRAF2 interacts with LMNB1 (BioGRID) [PMID 34079125]; LPAR1 (BioGRID) [PMID 26186194]; MAPK6 (BioGRID) [PMID 26972000]; MAPT (IntAct) [PMID 35063084]; MARCKS (BioGRID) [PMID 34079125]; MCEMP1 (IntAct/BioGRID) [PMID 32296183]; MCM10 (BioGRID) [PMID 35271311]; MIEF1 (IntAct/BioGRID) [PMID 32296183]; MINDY2 (IntAct/BioGRID) [PMID 26186194, 28514442, 33961781]; NDRG4 (IntAct/BioGRID) [PMID 32296183]; PACC1 (IntAct/BioGRID) [PMID 28514442]; PDE2A (BioGRID) [PMID 33087821]; PLIN3 (IntAct) [PMID 15757671]; POLR1G (BioGRID) [PMID 34079125]; PRKAG3 (BioGRID) [PMID 31900314]; RAB1A (BioGRID) [PMID 35271311]; RAB5C (BioGRID) [PMID 34079125]; REEP4 (IntAct/BioGRID) [PMID 32296183]; REEP5 (IntAct/BioGRID) [PMID 28514442, 33961781, 34079125]; RETREG3 (IntAct/BioGRID) [PMID 32296183]; RHOB (IntAct) [PMID 19637314]; RNF4 (BioGRID) [PMID 29180619]; RNF5 (IntAct/BioGRID) [PMID 32296183]; RP2 (IntAct/BioGRID) [PMID 26186194, 28514442]; RPN1 (BioGRID) [PMID 34079125].
PRAF2 interacts with RPN2 (BioGRID) [PMID 34079125, 36168628]; RTN4 (BioGRID) [PMID 26186194, 35271311]; SCGB2A1 (BioGRID) [PMID 33961781]; SEC61B (BioGRID) [PMID 34079125]; SEC62 (BioGRID) [PMID 34079125]; SHTN1 (IntAct/BioGRID) [PMID 30021884]; SLC10A6 (IntAct/BioGRID) [PMID 32296183]; SLC7A1 (IntAct/BioGRID) [PMID 28514442]; TCTN2 (IntAct/BioGRID) [PMID 26638075]; TCTN3 (IntAct/BioGRID) [PMID 26638075]; TEX101 (IntAct/BioGRID) [PMID 30097533]; TGOLN2 (BioGRID) [PMID 35696571]; TLCD4 (IntAct/BioGRID) [PMID 32296183]; TM4SF5 (BioGRID) [PMID 33961781]; TMEM14B (IntAct/BioGRID) [PMID 32296183]; TMX2 (IntAct/BioGRID) [PMID 32296183]; TNFRSF10B (BioGRID) [PMID 26186194]; TNFRSF10C (BioGRID) [PMID 33961781]; TRIM67 (BioGRID) [PMID 36215168]; TSPAN10 (BioGRID) [PMID 33961781]; TSPAN17 (IntAct/BioGRID) [PMID 26186194, 28514442]; TSPAN5 (IntAct/BioGRID) [PMID 26186194, 28514442]; VAC14 (IntAct/BioGRID) [PMID 28514442]; VPS53 (IntAct/BioGRID) [PMID 28514442]; YIPF5 (BioGRID) [PMID 35271311].
PRAF2 interacts with ZDHHC15 (IntAct/BioGRID) [PMID 32296183].